# hsa-miR-199b-3p

Organism: Homo sapiens
Source: DIANA-TarBase v9

Targets supported by HITS-CLIP (1113):
ABCA1, ABCA3, ABCG1, ABHD2, ABHD3, ABI1, ABI2, ABL2, ACAA2, ACAT2, ACBD6, ACSL4, ACSL6, ACTR3, ACVR1C, ACVR2A, ACVR2B, ACVRL1, ADAM10, ADAM23, ADAM32, ADAMTS9, ADAR, ADCY1, ADCY2,
ADCY5, ADCY6, ADCY8, ADCYAP1, ADD1, ADGRG6, ADGRV1, ADNP2, AFDN, AFF2, AFF3, AGAP1, AGO1, AGPS, AGT, AHI1, AK5, AKAP13, AKIRIN1, AKT3, ALB, ALDH1A1, ALDH8A1, ANGPT2, ANK2,
ANKFY1, ANKH, ANKIB1, ANKMY2, ANKRD17, ANKRD40, ANKRD52, ANLN, ANO4, AOPEP, AP1G1, AP3B1, AP3M1, APBB2, APBB3, APPL2, ARAP2, ARF3, ARFGEF3, ARHGAP10, ARHGAP12, ARHGAP26, ARHGEF11, ARHGEF12, ARID1A,
ARID2, ARIH1, ARMC8, ARPC1A, ARPC1B, ARRDC3, ARVCF, ASCC3, ASH1L, ASNS, ASXL3, ATG9A, ATL3, ATM, ATP10D, ATP2B1, ATP2B2, ATP5MC3, ATP6V1A, ATP6V1B2, ATP6V1C1, ATP6V1D, ATP7A, ATP8B1, ATRN,
ATRX, ATXN1, ATXN7, ATXN7L3, AUP1, AXL, AZI2, B3GALT5, BAG6, BAMBI, BAZ2A, BAZ2B, BCAR3, BCL2L13, BDH1, BDNF, BDP1, BIRC6, BLTP1, BLTP2, BMP2K, BRD4, BRWD1, BTF3, BTG1,
BZW2, C14orf119, C19orf47, C5orf22, C6orf62, CACHD1, CACNA2D1, CACNB2, CACNG8, CADM3, CARNMT1, CBLB, CCAR2, CCDC88A, CCDC92, CCNB1, CCNC, CCND1, CCNE1, CCNT1, CCNT2, CCT2, CCT4, CCT6A, CCT8,
CD151, CD34, CDC25C, CDC27, CDC42, CDC42SE2, CDC50A, CDH11, CDH8, CDK12, CDK17, CDKAL1, CDKN2D, CDV3, CELF1, CELSR2, CEP120, CEP290, CEP55, CFL2, CHD2, CHD4, CHD7, CHD8, CHD9,
CHEK2, CHGB, CHL1, CHMP5, CHORDC1, CHP1, CHPF, CIP2A, CITED2, CKAP5, CLCN3, CLCN4, CLCN7, CLTC, CMIP, CMTM4, CNEP1R1, CNIH1, CNIH4, CNOT1, CNTN1, CNTNAP2, COASY, COL15A1, COPS2,
COXFA4, CPA2, CPD, CPEB2, CPEB3, CPEB4, CPNE3, CPSF2, CPSF6, CREBL2, CREBRF, CRELD1, CRIPT, CROT, CRYM, CSDE1, CSNK1A1, CSNK1G1, CSNK1G3, CSPP1, CSTF1, CTBP1, CTCF, CTNNA1, CTNNAL1,
CTNNB1, CTNND1, CTSA, CTSC, CTSD, CTTNBP2NL, CUL4B, CUL5, CXCL14, CXXC5, CYFIP1, CYP7B1, CYYR1, DAD1, DARS1, DCAF12L2, DCBLD2, DCTN1, DCTN5, DCUN1D3, DCUN1D4, DDHD2, DDR1, DDX5, DDX6,
DDX60, DENND5A, DERL1, DHCR7, DHX15, DHX29, DIAPH1, DICER1, DIP2B, DLG3, DMXL2, DNAJA3, DNAJC18, DNAJC3, DNAJC6, DNAJC7, DNM1L, DOCK4, DPP8, DST, DSTYK, DUS2, DUSP3, DUSP5, DYNC1H1,
DYNC2H1, DYNLL2, DYNLT5, DYRK1A, E2F3, EBPL, ECE1, ECH1, ECM1, ECPAS, EDEM3, EFCAB14, EGR1, EHBP1L1, EHD3, EI24, EIF1, EIF1AX, EIF1B, EIF2A, EIF2AK4, EIF2S1, EIF3D, EIF4A2, EIF4G3,
EIF6, ELF2, ELK3, ELOVL5, ELP6, EMC8, EML4, EML5, EMP1, ENOX1, ENPP1, ENSG00000241489, ENSG00000250644, ENSG00000251537, ENSG00000255330, ENSG00000256206, ENSG00000256500, ENSG00000258466, ENSG00000258790, ENSG00000260861, ENSG00000261582, ENSG00000262304, ENSG00000266997, ENSG00000267228, ENSG00000267261,
ENSG00000267561, ENSG00000271741, ENSG00000281938, ENSG00000283189, ENSG00000283761, ENSG00000284292, ENSG00000284946, ENSG00000285238, ENSG00000285283, ENSG00000285816, ENSG00000288550, ENSG00000288699, ENSG00000289694, EPB41L2, EPC1, EPHA4, EPHA5, EPHA7, EPHB6, EPHX1, ERBIN, ERCC6L2, EREG, ERGIC3, ERO1A,
ESRRG, ESYT1, ETV1, EXT1, EXT2, FAM120A, FAM13C, FAM222B, FAT1, FAT3, FAT4, FBN1, FBXL4, FBXO28, FBXO33, FBXW4, FEM1C, FEN1, FGD4, FGF2, FGFR1, FGG, FH, FHIP2A, FHL1,
FIG4, FILIP1, FLT3, FN1, FNDC3B, FNIP1, FOS, FOXA2, FOXG1, FOXP2, FOXP4, FRYL, FST, FZD6, GABRB2, GALNT7, GAN, GAP43, GATAD2B, GBF1, GCLM, GDI1, GLO1, GLS, GNAS,
GNL3L, GOLGA2, GOLT1B, GPBP1L1, GPD2, GPR83, GPRASP2, GPS1, GPSM2, GRB2, GRID2, GRIK5, GRIN2B, GRK3, GTF2A1, GTF2B, GTF3C1, GULP1, HAT1, HBP1, HCCS, HCFC1, HCFC2, HDAC3, HDAC6,
HDLBP, HEATR5A, HECTD4, HELZ, HERC1, HIPK2, HIPK3, HMGA2, HNRNPA2B1, HNRNPA3, HNRNPD, HNRNPH2, HS2ST1, HSP90AB1, HSPA14, HSPA2, HSPA8, HSPD1, HTATSF1, HUWE1, HYOU1, ID4, IDI1, IDS, IER3IP1,
IFT80, IGF1, IKBKB, IL1RAPL1, ILDR2, ILF2, INO80D, INPP5A, IP6K3, IPO11, IPO7, IREB2, IRF2BP2, ITCH, ITGB8, ITM2B, ITPR2, ITPRID2, KARS1, KAT14, KAT2A, KAT2B, KCNC2, KCND2, KCTD12,
KCTD16, KDM5C, KGD4, KHSRP, KIF2A, KIF5B, KLF12, KMT2A, KMT2C, KPNA1, KPNA3, KPNA5, KTN1, LAMB3, LAMC1, LARP4, LBR, LEPROT, LIMCH1, LIN7C, LIPT1, LMBR1, LMBR1L, LMBRD2, LMO3,
LMTK2, LNPEP, LNX1, LONRF3, LOX, LRBA, LRIG2, LRP10, LRP1B, LRP4, LRP6, LRP8, LRPPRC, LRRC7, LRRC8D, LRRN1, LRRTM2, LRSAM1, LRTM2, LTA4H, LTBP2, LUC7L3, LURAP1L, MACF1, MACROH2A1,
MADD, MAN1C1, MANEAL, MAP1A, MAP2, MAP2K1, MAP3K1, MAPK1, MAPK10, MAPK8, MAPK8IP3, MAPRE1, MARCHF6, MARF1, MASP1, MBD2, MBD6, MBOAT2, MBTD1, MBTPS2, MCM3, MDGA2, MDH1, MECOM, MED13,
MED14, MED31, MEDAG, MEF2A, MEF2C, MEF2D, MEIS2, MET, METAP1, MFSD6, MGAT4A, MICAL3, MINDY2, MKRN1, MMGT1, MMP16, MMS22L, MRFAP1, MSI2, MSL2, MTA2, MTCH1, MTCL3, MTF2, MTHFD1L,
MTMR6, MTMR9, MTOR, MVP, MYCBP2, MYO1B, MYO1D, MYOM2, MYOZ2, MZT1, NAA25, NAA50, NACC1, NACC2, NALF1, NAP1L2, NAP1L3, NBEA, NBEAL1, NBEAL2, NCBP1, NCKAP1, NCOA4, NCOR1, NDFIP2,
NDRG1, NDRG4, NDST3, NDUFA1, NDUFA12, NDUFS8, NECAP2, NEDD4L, NEMF, NEMP2, NET1, NFAT5, NFATC2, NFIA, NFKB1, NFYA, NHLRC2, NICN1, NIPBL, NKAP, NMRK2, NNT, NOL4, NONO, NOVA1,
NPTXR, NR3C1, NR5A2, NRAS, NRCAM, NRIP1, NRXN1, NRXN3, NSD1, NSMCE1, NTNG1, NUP107, NUP153, NUP160, NUP205, NXPE3, ODC1, OGT, ORC3, OSBPL1A, OSBPL3, OSBPL9, OSMR, OTUD7B, OXSR1,
PABIR2, PABPC4, PAG1, PAIP1, PAK2, PALB2, PALLD, PALM2AKAP2, PALS2, PANK2, PARP2, PARP8, PATJ, PATL1, PBRM1, PCBP2, PCDH1, PCDH11X, PCDHGC4, PCGF5, PCNX4, PDCD4, PDE3A, PDE7A, PDE7B,
PDGFA, PDGFRA, PDIA3, PDPK1, PDS5A, PDS5B, PDZD8, PEDS1-UBE2V1, PEG10, PEG3, PFKM, PFKP, PGM2L1, PGRMC1, PGRMC2, PHF12, PHF20, PHKA1, PHLPP1, PHYHIPL, PIANP, PICALM, PIK3CA, PIK3CB, PIK3R1,
PIKFYVE, PITPNB, PKIA, PKM, PKN2, PLAAT1, PLAG1, PLCB4, PLCD1, PLCE1, PLEKHA5, PLP1, PLXDC2, POLA2, POLB, POLE4, POLR1B, POLR2B, POLR2C, POLR3F, PPIG, PPIP5K2, PPP1R9A, PPP2CA, PPP2CB,
PPP2R1B, PPP2R2A, PPP2R5E, PPP4R1, PPP4R4, PPP6R3, PPTC7, PRC1, PREP, PRKAB1, PRKAR2A, PRKCB, PRKCE, PRKCSH, PRMT7, PROSER1, PRPF40A, PRR14L, PRRC2C, PRTG, PRUNE2, PSAP, PSD2, PSIP1, PSMA1,
PSMA6, PSMD12, PSMD5, PSMG1, PTEN, PTGFRN, PTP4A2, PTPN12, PTPN4, PTPRF, PTPRM, PTPRN, PTPRT, PURA, PXN, QTMAN, RAB22A, RAB3GAP2, RAB5B, RABGAP1, RABGGTB, RALGAPB, RAN, RANBP2, RANBP3L,
RANBP9, RAP1GAP, RAP1GDS1, RAP2A, RAPGEF2, RAPGEF5, RAPH1, RARS1, RASA2, RASGRF2, RASGRP3, RBL1, RBM15, RBM25, RBM4, RBMS1, RC3H2, RCAN2, RCC1L, RCN1, RDH11, REL, RGPD8, RGS4, RHEB,
RHOA, RHOBTB1, RHOT1, RIC1, RIMS1, RIMS2, RIOX1, RLIM, RMDN1, RNF10, RNF11, RNF139, RNF19A, RNF20, ROCK2, RORB, RPN2, RPS27A, RPS6, RRAGC, RRAGD, RRAS2, RSBN1L, RSF1, RSPRY1,
RTF1, RUNX1T1, RXFP3, SAMD12, SAP130, SATB2, SBDS, SCAI, SCAMP3, SCARB2, SCFD1, SCN1A, SCN2A, SCN3A, SDC2, SEC24C, SEC62, SEH1L, SENP5, SENP6, SEPT5-GP1BB, SEPTIN3, SEPTIN5, SEPTIN7, SERPINE2,
SETD2, SETD5, SF1, SF3B1, SGIP1, SH2D3C, SH3D19, SH3RF1, SHANK2, SHC1, SHOC2, SHPK, SHQ1, SIX4, SKA2, SLC19A2, SLC1A2, SLC20A1, SLC20A2, SLC23A2, SLC25A13, SLC25A3, SLC25A36, SLC27A2, SLC29A2,
SLC30A1, SLC35H1, SLC36A1, SLC39A4, SLC39A6, SLC44A5, SLC4A10, SLC71A1, SLC71A2, SLC8A1, SLC9A6, SLIT2, SLIT3, SLITRK1, SMAD1, SMAD2, SMARCA5, SMARCB1, SMCHD1, SMG7, SMIM13, SMOC1, SMU1, SNAP23, SNN,
SNX3, SOBP, SOCS5, SOD1, SOD3, SON, SORBS1, SOS2, SOX9, SPART, SPAST, SPNS1, SPON1, SPRY4, SPTLC2, SREBF2, SRPK2, SRPRA, SRSF1, SSBP2, SSX2IP, ST6GAL2, STAM, STAT5B, STEEP1,
STK39, STMN2, STMN4, STOML2, STRN, STRN3, STT3B, STXBP3, STXBP6, SUB1, SUPT5H, SYNGAP1, SYNGR1, SYNJ1, SYT16, SYTL2, TAB3, TACC2, TAF3, TAF4, TASOR, TBC1D12, TBC1D14, TBL1XR1, TBX3,
TENM3, TENT4B, TGFB2, TGIF1, TGM2, THAP11, THBS1, TIMM8A, TINAGL1, TJP1, TLCD1, TLN1, TM4SF1, TM9SF3, TM9SF4, TMEM138, TMEM161B, TMEM167B, TMEM170A, TMEM176A, TMEM184B, TMEM200B, TMEM237, TMEM263, TMEM41B,
TMEM63B, TMEM67, TMEM87A, TMTC3, TMUB2, TMX1, TMX2-CTNND1, TNKS, TNKS2, TNRC6C, TPR, TPT1, TRA2B, TRAPPC12, TRIM16, TRIM32, TRIM59-IFT80, TRIO, TRMT9B, TSC22D2, TSG101, TSLIG2, TSPAN13, TTN, TUFM,
TUG1, TUT4, TWF1, TXNDC16, U2SURP, UACA, UBA6, UBE2D3, UBE2H, UBE2Q1, UBE2V1, UBE3A, UBE3C, UBE4A, UBQLN1, UBR4, UFM1, UHMK1, ULK1, UNC13B, UNC13C, USO1, USP15, USP24, USP25,
USP34, USP46, USP47, USP6NL, UTP20, VAC14, VAMP3, VAPA, VCAN, VCP, VCPIP1, VEGFA, VEZF1, VIRMA, VKORC1L1, VLDLR, VPS13A, VPS26A, VPS39, VPS54, VPS8, WAC, WAPL, WASHC4, WBP1L,
WDFY3, WDR11, WDR17, WDR20, WDR47, WDSUB1, WDTC1, WEE1, WNK1, WNK3, WNT5A, WRAP53, WRN, WSB1, WSCD1, WT1, WWP1, XPO6, XPOT, YAP1, YTHDC1, YTHDC2, YWHAE, YWHAG, YWHAH,
YWHAQ, YWHAZ, ZBTB1, ZBTB16, ZBTB18, ZBTB20, ZC3H6, ZDHHC17, ZDHHC18, ZDHHC4, ZEB2, ZFAND3, ZFHX4, ZFP91, ZFP91-CNTF, ZFY, ZHX1, ZHX2, ZMAT3, ZMAT5, ZMIZ2, ZMYM2, ZMYM6, ZNF236, ZNF292,
ZNF318, ZNF362, ZNF398, ZNF436, ZNF483, ZNF592, ZNF652, ZNF710, ZNF740, ZNRF2, ZSWIM6, ZZEF1, ZZZ3

Targets supported by HITS-CLIP, PAR-CLIP (25):
- ACVR1B (activin A receptor type 1B)
- ADNP (activity dependent neuroprotector homeobox)
- APLP2 (amyloid beta precursor like protein 2)
- ATP2A2 (ATPase sarcoplasmic/endoplasmic reticulum Ca2+ transporting 2)
- BNIP2 (BCL2 interacting protein 2)
- CEP85L (centrosomal protein 85L)
- DHX36 (DEAH-box helicase 36)
- DPF2 (double PHD fingers 2)
- EIF3L (eukaryotic translation initiation factor 3 subunit L)
- ETF1 (eukaryotic translation termination factor 1)
- FUBP1 (far upstream element binding protein 1)
- ITPK1 (inositol-tetrakisphosphate 1-kinase)
- KDM6A (lysine demethylase 6A)
- LIN54 (lin-54 DREAM MuvB core complex component)
- PPP4R2 (protein phosphatase 4 regulatory subunit 2)
- PWWP2A (PWWP domain containing 2A)
- RNF141 (ring finger protein 141)
- RNF216 (ring finger protein 216)
- SESN1 (sestrin 1)
- SKIL (SKI like proto-oncogene)
- TGIF2 (TGFB induced factor homeobox 2)
- USF3 (upstream transcription factor family member 3)
- USP14 (ubiquitin specific peptidase 14)
- WASF2 (WASP family member 2)
- ZNF609 (zinc finger protein 609)

Targets supported by PAR-CLIP (52):
- AHNAK (AHNAK nucleoprotein)
- ARGLU1 (arginine and glutamate rich 1)
- BIRC5 (baculoviral IAP repeat containing 5)
- CCAR1 (cell division cycle and apoptosis regulator 1)
- CD2AP (CD2 associated protein)
- CDKN2AIP (CDKN2A interacting protein)
- CLIC4 (CLIC family member 4)
- COPB1 (coat protein complex I subunit beta 1)
- CTC1 (CST telomere replication complex component 1)
- DEPDC1B (DEP domain containing 1B)
- DNAJB4 (DnaJ heat shock protein family (Hsp40) member B4)
- DNAJC21 (DnaJ heat shock protein family (Hsp40) member C21)
- FAM199X (family with sequence similarity 199, X-linked)
- FN3KRP (fructosamine 3 kinase related protein)
- FXR1 (FMR1 autosomal homolog 1)
- G2E3 (G2/M-phase specific E3 ubiquitin protein ligase)
- GID8 (GID complex subunit 8 homolog)
- HSDL1 (hydroxysteroid dehydrogenase like 1)
- HSP90B1 (heat shock protein 90 beta family member 1)
- JMJD1C (jumonji domain containing 1C)
- KAZN (kazrin, periplakin interacting protein)
- KDM3A (lysine demethylase 3A)
- KIF3A (kinesin family member 3A)
- LARS1 (leucyl-tRNA synthetase 1)
- LRRC59 (leucine rich repeat containing 59)
- LTAP1 (lipid transport auxiliary protein 1)
- MATR3 (matrin 3)
- MBNL1 (muscleblind like splicing regulator 1)
- MEOX2 (mesenchyme homeobox 2)
- METTL16 (methyltransferase 16, RNA N6-adenosine)
- MTHFD2 (methylenetetrahydrofolate dehydrogenase (NADP+ dependent) 2, methenyltetrahydrofolate cyclohydrolase)
- NUFIP2 (nuclear FMR1 interacting protein 2)
- PANK1 (pantothenate kinase 1)
- PANK3 (pantothenate kinase 3)
- PCM1 (pericentriolar material 1)
- PRPF38B (pre-mRNA processing factor 38B)
- QSER1 (glutamine and serine rich 1)
- RAD21 (RAD21 cohesin complex component)
- RPS4X (ribosomal protein S4 X-linked)
- RTRAF (RNA transcription, translation and transport factor)
- SKIDA1 (SKI/DACH domain containing 1)
- SLC16A1 (solute carrier family 16 member 1)
- SP1 (Sp1 transcription factor)
- STOM (stomatin)
- THADA (THADA armadillo repeat containing)
- THRAP3 (thyroid hormone receptor associated protein 3)
- TMED10 (transmembrane p24 trafficking protein 10)
- TMED5 (transmembrane p24 trafficking protein 5)
- TOR3A (torsin family 3 member A)
- TRIM2 (tripartite motif containing 2)
- TWNK (twinkle mtDNA helicase)
- UBP1 (upstream binding protein 1)
